PMC12615346-mmc1.pdf-128-TERF1_TERF1
Homo sapiens, Harmonizome dataset Rummagene Transcription Factor Associations 2026

Study: PMC12615346
Set type: transcription factor
Association: gene-transcription factor associations from automated text-mining of biomedical literature
Measurement: association by text-mining

Genes (24):
- CIMIP4 (ciliary microtubule inner protein 4)
- TET2 (tet methylcytosine dioxygenase 2)
- TEX101 (testis expressed 101)
- TF (transferrin)
- TFAP2A (transcription factor AP-2 alpha)
- TFF1 (trefoil factor 1)
- TFF2 (trefoil factor 2)
- TFF3 (trefoil factor 3)
- TFPI (tissue factor pathway inhibitor)
- TFPI2 (tissue factor pathway inhibitor 2)
- TFRC (transferrin receptor)
- TG (thyroglobulin)
- TGFA (transforming growth factor alpha)
- TGFB1 (transforming growth factor beta 1)
- TGFB2 (transforming growth factor beta 2)
- TGFBI (transforming growth factor beta induced)
- TGFBR1 (transforming growth factor beta receptor 1)
- TGFBR2 (transforming growth factor beta receptor 2)
- TGFBR3 (transforming growth factor beta receptor 3)
- TGM2 (transglutaminase 2)
- TGOLN2 (trans-golgi network protein 2)
- THAP12 (THAP domain containing 12)
- THBD (thrombomodulin)
- THBS2 (thrombospondin 2)
